Organism: Mus musculus
Source: miEAA, GO Annotations indirect mature

microRNAs (3):
mmu-miR-181b-5p mmu-miR-130b-3p mmu-miR-29b-2-5p

microRNA set: positive regulation of microglia differentiation (GO:0014008)
